HuBMAP ASCT+B Augmented with RNA-seq Coexpression
Organism: Homo sapiens
Source: Harmonizome
Anatomical structure and cell type biomarker annotations from the HuBMAP ASCT+B tables, augmented with RNA-seq coexpression data from ARCHS4

GABRQ, SULF1, TMEM233 (Brain_CT2_DLCT6b 111)
KCNH8, MAP3K20 (Brain_CT2_Thex 445)
ADAMTSL1, HTR2C, SLC6A5, TTR (Brain_CT2_Splat 350)
INSM1 (Large intestine_CT1_neuroendocrine cell)
KIT, MS4A2, TPSAB1, TPSB2 (Lymph node_CT1_Mast Cell)
NDNF, SLC4A11 (Brain_CT2_CBI 300)
COL12A1, COL3A1, COL4A1, COL5A2, FBN1 (Brain_CT2_ULIT 130)
OLIG1, OLIG2 (Brain_CT2_OPC 34)
ANO2, TRPC6, TSHZ2 (Brain_CT2_Misc 167)
PLA2G4A, STK32B (Brain_CT2_DLIT 152)
CYP19A1, LHX6, NR2F2, ZBTB7C (Brain_CT2_Splat 424)
COL5A2, SLC30A8 (Brain_CT2_CA13 181)
CD27, CD38, IRF4, KRT20, PRDM1, SDC1 (Lymph node_CT1_Plasma Cell)
ARHGEF15, CD34, CLEC14A (Large intestine_CT1_perineurial cell)
CTXND1, IQGAP2, TAFA4 (Brain_CT2_MGE 260)
IL7R, KIT, KLRB1 (Small intestine_CT1_ILC)
MMRN1, PECAM1, PROX1, TBX1 (Kidney_CT1_Lymphatic Endothelial Cell)
NTS, RGS16 (Brain_CT2_Thex 458)
ISL1, MKX, PCSK6 (Brain_CT2_MSN 220)
DRD2, EYA2, PENK (Brain_CT2_MSN 216)
EBF2, OTP, SLC6A5 (Brain_CT2_Splat 379)
FREM2, MYO5B, PRDM16 (Brain_CT2_Splat 429)
LAMA1, NPFFR2 (Brain_CT2_Splat 388)
AR, LMX1A (Brain_CT2_Splat 385)
PDGFD (Brain_CT2_ULIT 122)
MEPE (Brain_CT2_MGE 257)
ABTB3, ANOS1 (Brain_CT2_MGE 259)
BGN, COL1A2, COL3A1, LUM, POSTN (Brain_CT2_CA13 163)
NXPH1, SCGN, VCAN (Brain_CT2_CBI 307)
COL6A1, COL6A2 (Small intestine_CT1_fibroblast)
